Organism: Danio rerio
Source: FishEnrichr library KEGG 2019
Set type: genes taking part in a curated pathway

Genes (37):
calm1a, calm1b, calm2a, calm2b, calm3a, calm3b, calml4a, cnga1b, cngb1a, exorh, gc2, gnat1, gnat2, gnb1a, gnb1b, gnb4b, gngt1, grk1a, grk1b, grk7a, grk7b, guca1aa, guca1b, guca1d, gucy2d,
gucy2f, opn1mw4, pde6a, pde6b, pde6gb, rcvrn2, rcvrna, rgs9a, rgs9b, rho, saga, slc24a1

Gene set: Phototransduction
